Organism: Homo sapiens
Source: Harmonizome dataset CCLE Cell Line Gene CNV Profiles
Set type: cell line
Association: gene-cell line associations by copy number variation of gene across cell lines
Measurement: copy number variation by microarray

High copy number (80):
- ARHGAP10 (Rho GTPase activating protein 10)
- VPS13D (vacuolar protein sorting 13 homolog D)
- LOC728323
- CCZ1 (CCZ1 vacuolar protein trafficking and biogenesis associated)
- LINC00965 (long independently transcribed non-coding RNA 965)
- DEFB131A (defensin beta 131A)
- LOC100287015
- DEFA10P (defensin alpha 10, pseudogene)
- DEFA4 (defensin alpha 4)
- DEFA6 (defensin alpha 6)
- ANGPT2 (angiopoietin 2)
- MCPH1 (microcephalin 1)
- XKR5 (XK related 5)
- MIR4659B (microRNA 4659b)
- MIR4659A (microRNA 4659a)
- DEFB1 (defensin beta 1)
- FAM66B (family with sequence similarity 66 member B)
- OR4F21 (olfactory receptor family 4 subfamily F member 21)
- MIR548I3 (microRNA 548i-3)
- GS1-24F4.2 (uncharacterized LOC100652791)
- DEFA5 (defensin alpha 5)
- LOC286083 (uncharacterized LOC286083)
- LOC284344 (uncharacterized LOC284344)
- AGPAT5 (1-acylglycerol-3-phosphate O-acyltransferase 5)
- ERICH1 (glutamate rich 1)
- PSG4 (pregnancy specific beta-1-glycoprotein 4)
- TDRP (testis development related protein)
- MIR124-1 (microRNA 124-1)
- MIR124-1HG (MIR124-1 host gene)
- MIR596 (microRNA 596)
- MIR598 (microRNA 598)
- MIR597 (microRNA 597)
- FBXO25 (F-box protein 25)
- SLC35G5 (solute carrier family 35 member G5)
- GATA4 (GATA binding protein 4)
- ZNF596 (zinc finger protein 596)
- BLK (BLK proto-oncogene, Src family tyrosine kinase)
- KBTBD11 (kelch repeat and BTB domain containing 11)
- MIR1322 (microRNA 1322)
- CLN8 (CLN8 transmembrane ER and ERGIC protein)
- MIR4660 (microRNA 4660)
- ERI1 (exoribonuclease 1)
- LOC157273 (uncharacterized LOC157273)
- MTMR9 (myotubularin related protein 9)
- CTSB (cathepsin B)
- NEIL2 (nei like DNA glycosylase 2)
- CLDN23 (claudin 23)
- PPP1R3B (protein phosphatase 1 regulatory subunit 3B)
- DEFB134 (defensin beta 134)
- PRAG1 (PEAK1 related, kinase-activating pseudokinase 1)
- FDFT1 (farnesyl-diphosphate farnesyltransferase 1)
- DEFB135 (defensin beta 135)
- TDH (L-threonine dehydrogenase (pseudogene))
- TNKS (tankyrase)
- DEFB136 (defensin beta 136)
- FN1 (fibronectin 1)
- PINX1 (PIN2 (TERF1) interacting telomerase inhibitor 1)
- LOC340357
- LINC00208 (long independently transcribed non-coding RNA 208)
- MFHAS1 (multifunctional ROCO family signaling regulator 1)
- PRSS55 (serine protease 55)
- MIR3926-1 (microRNA 3926-1)
- MIR3926-2 (microRNA 3926-2)
- LONRF1 (LON peptidase N-terminal domain and ring finger 1)
- DLC1 (DLC1 Rho GTPase activating protein)
- FAM167A-AS1 (FAM167A antisense RNA 1)
- FAM167A (family with sequence similarity 167 member A)
- C8orf74 (chromosome 8 open reading frame 74)
- RP1L1 (RP1 like 1)
- SOX7 (SRY-box transcription factor 7)
- PSG5 (pregnancy specific beta-1-glycoprotein 5)
- C8orf48 (chromosome 8 open reading frame 48)
- TUSC3 (tumor suppressor candidate 3)
- DLGAP2 (DLG associated protein 2)
- MSRA (methionine sulfoxide reductase A)
- FAM86B3P (family with sequence similarity 86 member B3, pseudogene)
- MIR383 (microRNA 383)
- RPL23AP53 (ribosomal protein L23a pseudogene 53)
- USP17L3 (ubiquitin specific peptidase 17 like family member 3)
- ARHGEF10 (Rho guanine nucleotide exchange factor 10)

Low copy number (350):
NUP188 PLEKHH2 ZNF665 BRAF CFAP44 OR9Q1 KRTAP4-11 ASTE1 TMCC1-DT TMCC1 ISY1-RAB43 ISY1 CNBP TRH RAB43 LINC01565 ACAD9 RPN1 GP9 LOC653712 RAB7A CFAP92 MCM2 TPRA1 SEC61A1
KBTBD12 RUVBL1 ABTB1 PODXL2 IFT122 COPG1 HMCES MBD4 SNORA7B H1-8 RHO COL6A4P2 PIK3R4 KLF15 ATP2C1 FAM86JP TXNRD3 NUP210P1 EFCC1 LOC90246 DNAJB8 DNAJB8-AS1 GATA2 H1-10 H1-10-AS1
MUC13 NR2E3 CHST13 UROC1 COL6A6 UBL4A SNORA58 NUDT16 NUDT16L2P LOC339874 MIR5704 ALDH1L1-AS1 ROPN1B ALG1L1P C3orf22 RPL32P3 EFCAB12 LINC01014 KCNK16 ASB3 CHAC2 OSBPL11 ZNF148 HEG1 SNX4
MIR5092 BBS4 GOLGA6B HIGD2B MIR630 ZXDC CFAP100 SENP8 ACP3 UMPS MAPK13 KALRN MRPL3 ZMAT3 LARP6 THAP10 MGLL SLC41A3 ALDH1L1-AS2 SLC26A8 MAPK14 PLXNA1 PLXND1 KCNK17 GRAMD2A
GPR75-ASB3 HEXA HEXA-AS1 ADPGK TMEM202 ITGB5 BRPF3 MIR5002 ROPN1 CCDC14 CT62 LRRC49 ALDH1L1 KCNMB2 STK38 SAYSD1 KCNK5 GLO1 PPIL1 CCDC167 CMTR1 RNF8 PIM1 CHCHD6 LRFN5
LOC100131047 MYLK-AS1 LOC100129550 SLC49A4 HSPBAP1 KIF6 SLC12A8 CDKN1A RAB44 SRSF3 ETV7 PXT1 LINC01205 LINC00488 C3orf85 DPPA2 DPPA4 PKM ZNF678 C6orf89 TBC1D22B TMEM217 PARP15 PARP14 DTX3L
CELF6 MIR3925 BNIP5 IGF2BP2-AS1 SENP2 MDGA1 PARP6 TRA2B IQCB1 GOLGB1 CD86 WDR5B FAM162A KPNA1 LINC00578 EEFSEC PDIA5 GAP43 DRD3 ZNF80 QTRT2 CFAP44-AS1 NECTIN3-AS1 CD200R1L GTPBP8
SLC35A5 CCDC80 CD200R1 ZBED2 RMP64 MIR567 C3orf52 TAGLN3 SLC9C1 GCSAM TMPRSS7 UACA LINC00636 RETNLB DNAH11 TMEM41A ZFAND3 IGF2BP2 MIX23 EAF2 CSTA SLC15A2 ILDR1 PARP9 HGD
RABL3 NDUFB4 STXBP5L LRRC58 MIR198 CASR MIR4462 NR1I2 COX17 CFAP91 PRR5-ARHGAP8 TEX55 B4GALT4 UPK1B PI16 DNAH8 MTCH1 MIR4796 MIR568 TIGIT SIDT1 USF3 SPICE1 NAA50 MIR4446
NECTIN3 ATP6V1A PLCXD2 ABHD10 GPR156 MYLK ADCY5 LINC00635 HHLA2 BBX CCDC54 TRAT1 CIP2A PNPLA1 ARGFX CD96 TRPM8 METTL2B GLP1R OR4C12 OR4C13 HCLS1 BTLA DYNC2LI1 LOC728819
MCFD2 RHOQ PIGF LINC01118 ATP6V1E2 CRIPT TMEM247 POPDC2 PHLDB2 CALM2 DZIP3 ZDHHC23 ZBTB20-AS1 CCDC191 IFT57 LINC00882 CD47 LINC01119 FGD2 CD200 PPM1B SLC3A1 ABCG5 SIX2 LINC01121
SIX3 GSK3B IGSF11-AS1 POGLUT1 ADPRH TIMMDC1 TMEM39A CD80 EPCAM MIR559 STPG4 PLCL1 NEK11 TMEM163 ATG3 MYH15 MORC1 LRPPRC ARIH1 FSTL1 INVS CBLB POLQ GTF2E1 PLA1A
SOCS5 PREPL HACD2 BOC IGSF11 ABCG8 EPHB1 ALCAM COL6A5 RNU6-69P KCTD20 ARHGAP31 TBL1XR1 MIR548AD MIR3134 GRAMD1C KCNK12 TTC7A NAALADL2-AS3 SEC22A SEMA5B CPNE5 GUCA1C SRBD1 PTPRZ1
MIR548I1 MAP3K13 BTBD9 MSH2 EPAS1 LRRTM3 FAM86HP LIPH FBXO40 PALM2AKAP2 OR5P2 ST8SIA5 MYO9A STN1 PLCD3 MAPK10 SH3PXD2A-AS1 CDYL2 FCGR3A THSD4 PPP3CA HSPA7 FCGR2C CAMKMT FCGR3B

Gene set: MDAPCA2B
Cell line, established from a metastasis of 63 year old Black male with androgen-independent adenocarcinoma of the prostate. (BRENDA Tissue and Enzyme Source Ontology, BTO_0005050)
